integrin alpha6-beta1 complex
Macaca mulatta, Gene Ontology annotations

An integrin complex that comprises one alpha6 subunit and one beta1 subunit.

Identifier: GO:0034675
Synonyms: alpha6-beta1 integrin complex; VLA-6 complex
Parent terms: is a integrin complex
Aspect: cellular component
Evidence codes: IBA biological aspect of ancestor; IEA electronic annotation

Genes annotated directly (2):
- ITGB1 (integrin subunit beta 1): part of, IEA
- ITGA6 (integrin subunit alpha 6): part of, IBA; IEA
